Organism: Homo sapiens
Source: Harmonizome dataset InterPro Predicted Protein Domain Annotations
Set type: protein domain
Association: protein-protein domain associations by sequence similarity to domain signatures
Measurement: association by computational motif search

Genes (15):
OTUD7B OTUD5 OTUB1 OTUD7A OTUB2 YOD1 OTUD6B OTUD4 OTUD1 OTUD3 ALG13 VCPIP1 ZRANB1 TNFAIP3 OTUD6A

Gene list: Ovarian tumour, otubain
Link: https://www.ebi.ac.uk/interpro/entry/IPR003323
